PD132353
Homo sapiens, Probes & Drugs

Targets (8):
- KMT2A (lysine methyltransferase 2A): biochemical pActivity 4.4
- HSD17B10 (hydroxysteroid 17-beta dehydrogenase 10): biochemical pActivity 4.6
- TP53 (tumor protein p53): biochemical pActivity 4.8
- MEN1 (menin 1): biochemical pActivity 4.4
- CYP3A4 (cytochrome P450 family 3 subfamily A member 4): biochemical pActivity 4.5
- CYP1A2 (cytochrome P450 family 1 subfamily A member 2): biochemical pActivity 6.5
- CYP2D6 (cytochrome P450 family 2 subfamily D member 6 (gene/pseudogene)): biochemical pActivity 5.7
- KDM4E (lysine demethylase 4E): biochemical pActivity 4.7
